Organism: Homo sapiens
Source: GenCC gene-disease validity submissions

Genes (1):
- ODC1 (ornithine decarboxylase 1): strong (autosomal dominant, Labcorp Genetics (formerly Invitae)) PMID:30239107 PMID:30475435; strong (autosomal dominant, PanelApp Australia) PMID:30239107 PMID:30475435; strong (autosomal dominant, G2P) PMID:30475435 PMID:34477286; supportive (autosomal dominant, Orphanet) PMID:30239107 PMID:30475435

Disease: neurodevelopmental disorder with alopecia and brain abnormalities
Identifier: MONDO:0033642
